CBX1 (chromobox 1) (part 2 of 4)
Homo sapiens, GTRD 20.06

Method: at least one ChIP-seq meta-cluster of the factor in the promoter, -1000 to +100 bp from the transcription start site

Bound genes, continued:
AMN1, CENPA, SEMA4B, AC025278.1, XK, ENSG00000211808, ABTB2, KLF3, POFUT3, SH3BGRL3, OSR2, KCTD15, SOCS2, HSPD1, HDAC2, MAP3K14, ACSS2, TES, YY1, SPATA1, LINC02987, SCO1, ENSG00000262772, HILPDA-AS1, C17orf114,
TRRAP, HMGN2, ENSG00000273062, AC135050.5, IFT56, RNF217, ACSL1, ENSG00000272657, C11orf58, COPS2, ENSG00000225264, CPEB1, PMS1, PACSIN2, ATM, TAF13, HTR7, EMC7, SLC7A2, SMG6, BIRC3, PINK1, LDLRAP1, NSRP1, NOC3L,
POLD3, ZNF607, TRIP4, NDUFB9, LINC01234, AFG3L2, FIG4, ATG101, AC005224.1, TACC3, ENSG00000267740, MTR, RPS15A, SLC7A7, MIR22HG, ECH1, RAD50, ZNF569, DHRS2, MIA3, NFKBIA, IQCK, GLUD1P2, RNU5E-1, VCP,
VWA5A, SYT10, NACA, ZMYM1, SNORD46, PLEKHG4, RBAK, LINC00471, MKRN3, SNORA21, CRLF1, ENSG00000255292, ZFYVE16, PPWD1, VPS4B, ENSG00000223349, VPS29, NPHP3, ENSG00000278966, H1-5, ZNF248, RND3, BCRP8, LARP4B-DT, SNRPD3,
LINC01448, ENSG00000274322, KLHL8, TAPBPL, B3GALT6, PPP3CA-DT, GAS1RR, AC242426.3, WDR55, DPH7, TPRA1, ANAPC4, LOC124900339, ITGB4, ARL14EP, INO80, MSANTD4, FUT5, UBN1, PAH, COA8, RTN4, ITPR1, UBL5, SCLT1,
PHB2, SP5, DPY19L1, ENSG00000279865, MIR5707, TBL3, CD69, RFT1, PARP8, SNRNP27, RAPH1, BTBD10, AL390860.1, HGFAC, PTRHD1, CEP131, CEP83-DT, CHPT1, UBE2Q2, MIR320A, LRP2BP, SNX3, NOP58, LEO1, KDM3B,
NYAP1, OSER1-DT, DNAAF4, SDAD1P1, RBM39, ZFP30, INO80B-WBP1, ENSG00000206120, GORASP2, OSBP2, CEP57, STAG2, SPON2, ZNF596, ENSG00000254929, KRTCAP2, HSBP1, CFLAR, VLDLR-AS1, SPIRE2, ENSG00000269107, PAPOLG, FBXO21, TMPRSS4, ZNF544,
YKT6, COTL1, RUFY2, PHF1, LDB1, DSG2, ZBTB1, TAF1C, PRDM11, SOCS4, ENSG00000277142, FAM91A1, BRWD1, DCTN5, ZNF724, POR, SESTD1, ENSG00000239523, ENSG00000105793, CATSPERD, LPCAT1, MED29, THAP4, ENSG00000255236, WIPI2,
ENSG00000231294, NEBL, FBXL17, CLEC16A, TAMM41, MTG1, AC068389.2, PRELID2, ENSG00000220412, MAGIX, ZNF213-AS1, GPR4, DVL3, PIK3R3, ENSG00000230955, CHMP6, GTPBP8, RMND5A, ZFP41, SH3D19, AJ009632.2, NRSN2-AS1, CCN2, AKAP11, UBA6-DT,
SEM1, CAMLG, MRPL39, VPS35, GSTP1, AMOTL2, ENSG00000269546, PPCDC, PI4K2B, PTCD2, ASH1L, CEP83, MTMR1, S100P, GPHRA, BTG2, UBAC2, ENSG00000283201, JUP, LOC101927993, RYR1, BOLA3-DT, CCR1, INTS6L, PPP1R3C,
ENSG00000223725, CCDC106, PLEKHM1P1, SLC2A9-AS1, ARHGEF1, JUN, ENSG00000230258, LDHA, ACOT13, PCDH9, UGP2, INPP5F, CSNK1E, AC008443.4, ENSG00000268173, CCDC80, CCDC121, AL360012.1, ENSG00000253204, C17orf113, ENSG00000267699, AC137630.3, ENSG00000180385, CCDC77, PSMD4,
FH, DDRGK1, PYROXD1, ZNF280C, VPS25, IPO5, GADD45GIP1, ACTR5, MIR142HG, POMP, VPS53, TSLIG3C, RAB23, L3MBTL3, GLOD4, ZKSCAN8, RAB4A-AS1, CDS2, LOC105372705, MIR3189, PMPCA, BMP4, ZNF181, ZNF626, ZNF549,
POLR1G, NBEAL1, CFAP74, SHMT1, CPOX, FSD1L, B4GALT7, DHRS3, CPSF6, LINC02749, SIRAL1, ITGB2, SPATS2, ZNF25-DT, CDKAL1, RNF19A, CNOT6L, FAAH, COMMD9, AC009720.1, ZNF827, PKNOX1, ENSG00000212127, EPS8L3, DPF1,
SEPHS1, RTCA, ZC3HAV1L, DHRS4L2, MUC1, DEDD, ATP6V0D1-DT, NGDN, CZIB, MAPK6-DT, AL354811.1, SMAP2, EDEM2, GMFG, LUC7L, WDR37, TAP1, LINC02008, AGAP3, KCNIP2-AS1, SLC25A36, H2BC12, RRAS2, TMEM128, DDX5,
PRKAR1A, LOC124903852, SSX2IP, PIK3CB, TIMP3, ZKSCAN4, MET, DHRS4-AS1, KRABD2, AC092295.1, PRAME-AS, AC004771.4, NOL8, TMEM154, ARL15, PPP1R13B-DT, PTMS, BAG2, SPCS3-AS1, MRS2, SLC19A2, DMTF1-AS1, CRYBB1, ZBED8, PTP4A2,
SPOP, MIR6089, TYW1, PEX1, SEZ6L2, AL445490.1, ENSG00000260735, ENSG00000148362, C1orf159, GGPS1, PPM1H, EXTL3, RPS13, HS1BP3, CDYL, TRA2A, NDUFB7, AC079949.1, TRAK2, GDI2, ATXN3, FRAT1, TSC22D4, DGAT1, ZNF517,
HES4, IGF2, AL139246.5, TOR1B, VAV2, MTHFSD, TXNDC12, UTP11, PHGDH, ENSG00000237601, RPL8, ENSG00000230530, ASAH2B, SNHG1, LINC03100, ENSG00000228175, ELOVL3, SNORD60, SOD2, SEPTIN9, CNIH4, NCOA7, VAPB, CNEP1R1, DIABLO,
ADCK2, CAGE1, PUS1, MRTFB, ENSG00000256100, RUSF1-DT, TSEN34, ENSG00000226419, GTF3C3, TENT4B, AJUBA, UQCC1, ROCK2, AC084809.1, DNPEP, ZYG11A, SLC12A6, IER5, PLAUR, ENSG00000105889, AC007663.3, DVL1, GMDS, TM7SF2, LRRC37B,
FAM193B, TCTA, SAYSD1, TBC1D24, MIR1302-3, PTPRK, SUMO2, AC245014.1, DHODH, GPR108, AL356652.1, LOC101927687, PROS1, CASP2, AL356441.1, PAXBP1, ABHD1, BCORL1, COMMD3, UNC5B, AFMID, DCBLD1, POLD4, KRTDAP, DUSP6,
SQSTM1, NSD3, ACAD9, IPO7, TNFRSF10C, CYP2U1, SPEF2, PLIN2, MIR301B, PLIN3, FOSL2, HSD17B11, TSPYL2, PKN2, DDHD2, MAB21L3, SLC2A4RG, EIF3J, ENSG00000115239, CASTOR1, RAP2C, ANKRD42, ISG20, RPL36, SETD3,
DBNL, OGA, GTF3C2-AS2, MIR378D2HG, NME6, TBC1D19, PHKA2, MYL6, AARS2, ENO3, PPARD, TSC22D1-AS1, DUSP10, IK, RPP40, FAM20C, ATG14, ENSG00000280194, PRPF38B, CINP, TUBB3, TRIT1, ATP5IF1, WDR31, NCAPH,
HFE, MDN1, MLEC, LINC01843, TMEM60, TCEA1, AASDH, STRAP, MIDEAS-AS1, HIST1H3B, BANF1, DOCK6, ROBO3, DEAF1, ARHGAP22, PPRC1, KXD1, MED14, SERHL, AL163953.1, TPD52L1, RPL36A, KEAP1, ENSG00000274605, ELN,
NVL, MITD1, AKAP9, CST3, ZNF425, CLK4, ZKSCAN2-DT, OTULIN, SLMAP, MSRB2, NAXE, LRRC36, CNN1, SMIM30, AC116366.1, SNAI1, WDR6, SLC4A1AP, INKA1, FBXW2, PRKACB, FLNA, DYNLT3, RAB30-DT, DCAF17,
RMDN1, RNF220, CD99L2, PSMB6, ENSG00000270419, MBD6, SARAF, LOC124904631, EP300-AS1, GOLM2, ENSG00000237301, ELOVL2, KLC1, IMP3, HYMAI, ZNF519, KDM3A, TOP3A, PLOD3, ZNF594, ENSG00000176933, SLC12A2-DT, ZNF655, PGBD1, PPP4R3B-DT,
LRRC42, MTUS1, HIP1R, ENSG00000273259, TM2D1, ZNF367, ANAPC1, MPV17, TRIP10, ATP9B, NOTUM, ILK, WEE2-AS1, SMOC1, TACR1-AS1, TMEM169, AC104187.1, TMEM101, ENSG00000259349, ESD, ZNF605, ENSG00000254554, ENSG00000225173, BAX, OGFR,
GAS2, GABPB1, CATSPERG, TXNDC15, LINC00879, ENSG00000269921, ESPN, TDRP, SF3B5, SALL2, SNPH, HYPK, ENSG00000255054, AC005696.1, TNKS2-DT, TMED4, TFEB, WNT10A, PLAGL1, EIF6, PSMD14-DT, BCL2L11, METTL22, SMG7, FEM1B,
SRSF8, RNF139-DT, STK25, AL160035.1, FAM8A1, NR6A1, KATNBL1, ENSG00000240790, RAB3IL1, KIF20B, PELI1, B3GLCT, AF129408.1, DNAAF5, NMRAL1, PTBP1, ENSG00000259424, TMED8, PNRC1, UBR4, KLF13, RPSA, MED20, PBX2, EEF1D,
ARID1A, CCDC25, NDUFAF6, NGRN, FN1, PRICKLE3, ENSG00000225880, PELP1-DT, CYP8B1, ZNF696, ENSG00000273299, ENSG00000178636, RHCE, SPINDOC, CTDSP1, ZNF473, AP001267.2, TCFL5, TST, LOC101930100, IL10RA, ZKSCAN3, ENSG00000253196, SF3A3, CA5B,
NSUN5, UBALD2, UFSP1, KANK2, HNRNPA3, CNTNAP5-DT, FAM78B, FAM86FP, ZNF484, SEC61A1, POC1A, GLYATL1-AS1, ZWINT, SRRD, AC096649.1, UBA6, STEEP1, DAAM1, KPNA2, SLC30A9, ZBTB38, ATF7IP2, SLC30A6, ZNF182, MAPK14,
PGR, NCKIPSD, MAP4K3-DT, DPY19L4, LRRK1, TF, PAWRP1, MYO1B-AS1, NUP160, RHOA, UTP18, ANO6, BCR, MLLT10, ENSG00000259943, CCDC126, RNA5SP242, SLC25A5, TSEN54, THUMPD3-AS1, RAB21, CYB5R4, VWA8, ZC3H15, TMEM267,
EML3, INPP5K, RBM4, GDPGP1, AL049780.2, SCAF1, F7, PDK2, LINC01285, TIRAP, TATDN3, DVL2, MED13, DDAH2, ENSG00000145075, LOC115308161, FZD4-DT, URI1, RPS23, CDK1, P4HB, SNX13, PRKAA2, ORC4, BIRC6,
DMKN, FAM47E, RSL1D1, RNVU1-31, SPOPL, FRG1BP, DLAT, C19orf48P, FOSL1, AC079447.1, C11orf52, PPFIA4, EHD1, HS3ST3B1, PRDX4, PDXK, MRPL16, DHRS13, ZNF888, TMUB2, PEDS1-UBE2V1, STN1, HINT2, SPTLC1, AP5Z1,
ENSG00000256966, HAUS5-DT, SRSF6, RRAGC, ACADVL, RPF2, ENSG00000226954, DDB1, GOLGA1, ARRDC1, ANKRD31, SMIM19, DHCR7, ANKRD17-DT, NDRG1, DDX19A-DT, CSPP1, IMPACT, GTF2H1, PJVK, RDH13, ENSG00000272617, ENSG00000215006, MGAT5, GLIS2,
ENSG00000224916, GINS2, HELQ, AL449266.1, IGSF11, CABIN1, PRNP, PEX2, RPL35, LOX, PRKRA, TOB2, MTPN, MAPK11, ZNF638, ROGDI, SIRT1, CHKB, SLC25A3, METTL14, BRD2, ACAD10, PIPOX, SPP1, ENSG00000203546,
RPL10A, CCDC88A, AK3, ILRUN-AS1, AP001437.1, STAR, FLOT1, LINC01511, MUL1, AXIN2, DSCC1, SMARCA4, RPL4P6, CLOCK, H2BC5, PHF21A, ATXN7L3, SERPINA6, FANK1, AZU1, AC004825.2, GK, TBC1D20, GGCTP1, MBD3L1,
TMEM135, AL161756.1, ENSG00000224988, ZNF862, PPP1R3D, MICA, MIR6090, HOOK2, HECTD4, LAPTM4B, PIWIL4, DCXR, TAF6L, AC007881.3, AP003068.1, USP32, ZNF23, AGO1, IDH3B, STK17B, LATS2, ENSG00000260729, FRG1HP, EI24, MNMIP1,
LNPK, ZNF526, CEP120, HEATR5A, RAF1, PDCD6, OIP5-AS1, LSR, ARL8B, GNAS, GYG1, RSBN1, RNF185, ATOSA, POLR2C, FAM174C, THAP7-AS1, RNY4P10, LINC00662, MORN2, ASGR2, ZBED4, FADS2, BNIP2, CD58,
TMEM94, PRKCI, ESCO1, CD24, SEC31B, AC087190.2, ENSG00000260669, ZC3H10, ENSG00000224616, MIR4449, AL136131.3, HNRNPF, PATZ1, EEIG2, ENSG00000203709, PGM1, PUS10, CDC37L1-DT, H2BC7, ACTR6, NFE2, ZNF490, ENSG00000259867, ENSG00000235084, RILPL2,
ANKS6, TUBG1, ANAPC15, ENSG00000233437, AP3B1, PLD6, RBBP4, NAIF1, COPB2, STAG3L4, RPL23AP79, TEC, NUDT7, TMEM220, GRK2, SCMH1-DT, LINC00667, ELF3, ZNF695, AC009126.1, KLHDC8B, ENSG00000280302, OBSL1, LINC02610, IARS1,
POLR1E, SRR, EEF1A1P46, VPS9D1, G6PC3, THAP10, PPP1R9B, ZFP2, MLF1-DT, DOCK2, UBXN1, ZNF138, PRLHR, PRDM8, RNU6-9, DHX15, ATG3, TMED5, P4HA1, SLC1A5, MRPL30, NUCLEOLIN, TYROBP, RTKN2, HIVEP2,
TAFA2, PHYH, NIBAN3, FOXN3-AS1, TAX1BP3, ATP6AP1-DT, ENSG00000250299, HERC2P2, ZNF585A, UCHL5, DENR, CENPL, JADE3, YLPM1, RPS6KC1, MTFMT, VWA8-AS1, ATN1, EBAG9, RDX, WDR48, HECTD1, TM9SF3, KCTD7, SLC39A8,
GHITM, CCDC66, MTCL2, HAVCR1, ZSWIM7, SLC27A2, TRIM41, INTS1, ADGRE1, LRIF1, CSTB, EMP2, MYO5C, DUSP28, ENSG00000238132, KDM5A, ALOX12P2, GAPVD1, BTG1, GLG1, PHKG2, TRNP1, TMEM184C, AC010761.2, TSPYL6,
MAP3K11, PGLS-DT, SP140L, RABGAP1, DEF8, MCRIP1, ORC5, TRIAP1, SNHG20, SNHG19, SCTR-AS1, ENSG00000260342, SUPT4H1, HEXD, CORO6, LZTFL1, CROCCP3, HIBADH, ENSG00000228043, ENSG00000249898, MSH5-SAPCD1, PER1, RRBP1, NANOS3, MAFG,
ENSG00000213297, SDCBP, GNAL, RBM12B-DT, HMG20B, ATP6V1G1, DNPH1, ENSG00000250061, CCDC150, AKR1C2, SPACA9, C2orf15, ENSG00000271040, ESYT3, STX8, ARL13B, TEX22, CAND2, AURKA, KRT10-AS1, SLC19A1, BLOC1S2, CNOT6, TCF12, DDI2,
CSRP1-AS1, AL355803.1, MRM3, ENSG00000230695, C1D, FGD5-AS1, ENSG00000267280, DNAJC9-AS1, MIPOL1, ENSG00000272524, FBXO30, RANBP9, ARHGAP33, LTV1, PNRC2, ICMT-DT, CRYM, MEGF9, RIOK1, RGS19, SCD, GSTZ1, ENSG00000258457, TRAPPC2, TRAPPC9,
PARD6B, UQCC5, FIGNL1, STYX, SEC61G-DT, NDUFC2, EIF4A2, ZNF235, POLB, PRKAB2, RPS26, TRIM26, TMEM165, JAGN1, RAB11FIP5, C6orf136, ADM, MRPS16, ZNF561-AS1, ENSG00000272081, TCF4, KCTD3, BCKDK, PMS2CL, CREBL2,
SLC25A15, USP9X, ILF3-DT, ZNF385C, NOP9, GCC2, FTL, DOLK, TARS3, DEMA1, SLC30A5, SRSF1, ARRDC2, SEMA3D, LRCH3, ITGA3, DBT, NEMP2-DT, MTSS2, PPARGC1A, NANP, STAM-DT, ABHD14A, GLCCI1, AP3M2,
ENSG00000270761, SEC24C, RPA2, KIAA1958, AC243585.2, CLGN, LINC01260, ENSG00000247324, RPRD1A, MLXIPL, FZD1, SYF2P2, PNPLA4, SDHAF3, CLDND1, ECI2-DT, ARF5, TSPEAR, MRPL53, NEURL3, RAC2, BRD8, CREB3L4, TMED10, PRKACA,
CDC16, ENSG00000268643, RPAIN, HIKESHI, DPP7, ZNF274, ID2-AS1, PPIB, FBXO31, TSFM, DRC4, ARIH1, ENSG00000264630, CUTC, SEC11A, BCRP2, ENSG00000260233, TULP3, NDFIP2, MAP4, TRNT1, HSPA2-AS1, MED18, ATG16L2, SH3PXD2B,
DIS3L-AS1, MIS18BP1, SUGT1-DT, RNF19B, SPPL3, SDHAP4, ZNF615, MIR7973-1, ANKRD19P, SCARNA13, FDXR, PTGFRN, UFD1, NFE4, SOX6, RARS1, RUVBL2, NIPBL, ZNF816, INPP5A, PDP1, SRCIN1, COA4, ENSG00000142539, DOHH,
RPE, SSR4, SRP19, NMT1, PBRM1, FCGRT, ENSG00000275198, SCARNA2, ELL3, SLCO2B1, DEPTOR, ENSG00000277072, COP1P1, ENSG00000258658, ZNHIT1, USP11, CROT, LINC01398, SMC3, ZNRF3, SGMS1, SPTLC2, RN7SKP114, ANKRD12, GIPR,
NOVA1-DT, SERPINI1, CPPED1, CRTC2, ZMAT5, SYDE2, ENSG00000251151, BBS5, MND1, ENSG00000279886, AL139384.2, SLC5A2, RNF141, ENSG00000272162, VAX2, CHMP1A, RCL1, ERCC6, ENSG00000283577, ENSG00000225981, PCMTD1, GINM1, SLC5A11, WBP4, HDIP1,
USP16, NELFCD, LINC01671, ERCC8, RABGAP1L-DT, Z94721.1, SNORA13, ITGB5, COQ7-DT, DLD, TMEM161B, ESF1, MRPS18C, TUBB4B, AC009163.7, TMEM126B, ECHDC2, BLCAP, PADI2, ATP23, EIF2AK1, NUDT16-DT, RFX5-AS1, CCDC83, TAF15,
ENSG00000255508, ENSG00000234509, PLA2G6, SELENOP, NECTIN3, MAN1A2, GALNT4, AC006213.2, TOMM34, CDK5RAP1, SUPT3H, ACADL, MOCS3, COL18A1, PPP2R1A, CSNK1G3, DTNBP1, EXT2, CMTM3, MRPL3, WWC2, TBX2, RBM28, AFG1L, AC090607.5,
TNFAIP3, GLIS2-AS1, ZBTB45, MED4, VMA22, COG2, GIPC3, DYNC2H1, RFC1, TMEM167A, ALG13, RAB30, THOC3, BRIP1, ELP4, AC010907.2, POP5, RNASET2, SLC13A5, AC128709.1, ENSG00000252211, PLG, ENSG00000266824, MOCOS, ZNF416,
SNU13, PRMT1, INVS, ATP2A1, TRAF7, AC092336.1, SPAG7, AC100791.1, SNRPA1-DT, IARS2, ERI1, ZNF319, PSAT1, AC012073.1, IMPA1, CCDC169, GLRX2, ENSG00000244513, ADAMTSL5, ENSG00000221990, RASL11A, FGGY, AC025437.4, USP33, RPS12,
MANEAL, HACL2, MYADM, POLR3A, RNU4-71P, ENSG00000233695, MADCAM1, DLL1, SLC22A5, HSF4, LRRC47, CD8A, ENTPD3-AS1, RBM25, ARNT, ENSG00000283411, PFAS, HINT3, NOP35P1, SOAT1, PPP1R13L, ENSG00000231840, TPK1, TNRC6B, TMSB4X,
QTGAL, ADPRS, SNORA24B, SAP30, HSPB1, ZNF136, AC048341.2, MOGAT1, SEC23IP, ENSG00000186854, DYRK4, ENSG00000237643, TBC1D8-AS1, SEMA4C, TLN2, FANCL, C5orf63, PPA2, HSD17B12, ECHDC3, CDC45, PDLIM2, PGM3, ENSG00000243243, LAPTM4A,
DTWD2, DCUN1D4, EIF4G1, BLMH, SVIL, ENSG00000254692, WASHC5, WASL, AP001269.4, TMEM175, DPYD, BUD23, ITSN1, TRIM27, AC078846.1, ADAM28, PDGFB, STUB1-DT, ZNF527, EIF5B, AC004156.1, ZNF568, FHIP2A, CREBRF, LAMTOR5,
ENSG00000239944, SAMD4B, H1-4, RN7SL525P, ZBTB24, DGCR6L, PXMP2, C2CD4A, AC103808.3, AC020978.4, UFL1, RIN1, POMGNT2, CD163L1, EDF1, PROZ, AC108134.2, ZNF571, ENSG00000271150, TOB1-AS1, WDR43, UBR7, CDK5RAP2, SNX14, RSU1,
TOR3A, RASA2, NT5C2, VPS26B, PINX1, LINC01169, ZC3HC1, ZFAND2B, ENSG00000270775, DNAH7, AC114956.3, TBCCD1, KCTD8, MIR3143, ZNF337, TMPOP2, NUDT5, CHID1, ZBTB25, AP4S1, PABPC1, LINC02363, PPP1R3E, DIPK1A, CTDSP2,
ANAPC16, PPIH, PDHB, AC022146.2, LOC124900193, FANCE, LINC00467, MARCHF7, SNAPC3, LMBR1, TPD52L2, FAM43A, PYROXD2, SPRED2, GMFB, PRPSAP2, ITGA6, AC015802.5, SPACA5, MED9, VWA7, THADA, SLC22A16, ENSG00000225046, MKKS,
ASCC2, ROCK1P1, RBM15B, LINC01278, HOMER2, KCTD5, FZD7, ZNF219, NUBPL, MIR5091, DFFB, LMTK2, DYRK1A, MB, DBIL5P, ENSG00000272894, NISCH, MIR4458HG, ACSL3, COP1, FRMD1, DNAJB11, WSB1, ENSG00000255921, CATSPER1,
TIGD5, ERAP1, RNU2-17P, SAP30-DT, BCAR3, TSPAN10, FAAP20, GNB1L, BMS1, UBL7-DT, HSP90B1, DNAJC27-AS1, HOOK1, ENSG00000120709, ENSG00000163602, ENSG00000273345, SNF8, GSR, LAP3, UTP23, MIR3936HG, RAB11FIP2, ENSG00000280607, CA8, RAC1,
AL353708.3, DYNC2I2, PIGF, TMEM144, HOMEZ, AC080013.5, ZNF606, SNHG15, LOC107986277, MALT1, ERCC6L, SSBP1, TBC1D22A, SNHG17, GGA1, ANKAR, SNORD15A, TMEM147-AS1, MRFAP1, SMARCE1, QKI, CIAPIN1, NSUN6, MIR4519, RABGGTA,
FAHD1, COX17, WNT2B, TMEM179, BCLAF1, STEAP2, CENPW, CCDC88B, PGAP4, SNX5, APTX, ATP8B1-AS1, AARS1, CASC2, RAB17-DT, LAMTOR5-AS1, NDC80, SLC27A5, PSMA1, SP4, STPG2, ZNF775, CIB1, C5orf34, ZC2HC1A,
ARK2N, TEAD1, SRM, SERTAD2, PTER, PCID2, EIF2AK4, ZNFX1, RNF145, RNVU1-14, VPS16, AKAP19, AP000347.2, SLC16A3, CDC37L1, CD46, RBM26-AS1, MECOM, FCHO1, RBM42, ALKBH2, AL022315.1, AC084018.2, NUP93, FOXA2,
ENSG00000279491, ZNF460, ZNF322, JPX, IL4I1, OAZ3, LOC105372480, HEXB, TTBK2, RPS6KA2, RBBP7, MCFD2, NUS1, ARF1, PYGO2, AP001160.3, PLSCR5, NHERF2, PTPRM, KCNK5, SPNS1, PFKP, RWDD2B, ENSG00000263307, APIP,
TXLNA, AC069213.1, CDR2L, REST, RPUSD2, UBE2D1, ENSG00000257830, SLC9D1, LSG1, TERF2, AAAS, PRKCQ, ENSG00000272438, MSH6, RCSD1, NEK10, MIR1258, TACO1, COQ9, TRAPPC10, AQP6, CENPP, PCF11, ENSG00000244619, CMC2,
STX16-NPEPL1, RNU4-2, EMC1, AC022613.2, MED15, PCIF1, AL358933.1, ZMYM6, ZBTB49, LOC101928053, SCRN3, ST3GAL5, SMARCC1, C22orf46P, ENSG00000225727, DHX35, COPG2, RPS9, SMYD2, ENSG00000260156, B9D1, ATL3, ZFP1, SHROOM1, ENSG00000258072,
MCEE, DLC1, GCA, LHX6, ATAD3A, TPCN1, GOSR1, ENSG00000247735, COQ7, KIDINS220, OXSM, SNAP29, SIL1, ARHGEF19, ATP5F1C, LOC124901355, CPNE8, TTF1, ENSG00000260714, GAA, PUM3, SSNA1, FLOT2, UBE2R2, ZHX3,
CIRSR, SERPINB9, PPP2R3B, SMC2, YWHAB, ENSG00000253633, BCAM, INTS15, TUT7, CHD8, AP2B1, IFT88, AC079305.1, SAT1-DT, CCDC85A, C2orf42, ENSG00000259577, ZNF230-DT, ARHGAP31-AS1, MAP3K8, ARRB1, KLF16, ZNF304, KDM5C, ENSG00000261514,
FAM241A, MARCHF3, ABCC1, NKIRAS2, MPHOSPH8, LRAT, RANBP3-DT, ENSG00000218772, SLC39A13, CLN6, TTI2, PPP1R8, SHF, CCDC90B, PSMD8, CFAP46, GRAMD1A, PCGF5, KLB, ELOA, TRGV7, ZNF770, TAPT1, CDPF1, STAM2,
ANKRD11, THNSL1, EBLN3P, SUN2, UXS1, TOP2B, PUDP, ZNF114, MCTS2, FDX2, C3, NR2C2, FOS, CCDC107, MTMR12, RMDN3, CRYZL1, SLC2A1, RABIF, GGA2, FA2H, CCDC93, STARD6, CLCN5, LINC00240,
DNLZ, ZNF30, NUP37, ARG1, FNTA, ENSG00000196951, ZFAND2A-DT, RNF115, B2M, CFL2, ENSG00000271335, AKAIN1, KCTD18, UBTD1, NUMA1, CAPZB, TOLLIP, CSNK2A1, ABI2, NARF, SMG1P1, ENSG00000253320, TSR2, ERO1A, USP3-AS1,
ENSG00000228782, ENSG00000279711, ANKRD24, TAB1, IBA57, AL109614.1, UBR2, CNPPD1, FAM222B, ZMYND12, SP6, RPS3, ECI2, RAB18, DNAAF3, ENSG00000259687, MIR4470, TMEM80, AP006621.1, SYNCRIP, TIPE1, RETREG3, KBTBD3, APC2, IER3,
AC010913.1, AC000035.1, PRANCR, AL645939.4, GUSBP1, KIAA1191, MAFF, PSMA4, TMEM263, RNF31, LACTB, RASD1, ENSG00000206828, RN7SKP175, TMPPE, ENSA, TADA2A, TTC38, PPP2R5D, POMT2, ENSG00000234535, LINC02983, MACO1, TP53RK, NAGK,
EIF3M, ACTMAP, ZNF420, COQ2, FXN, UTP25, FAM114A2, ADAMTS14, ATP5ME, AMPD3, LOC124904048, MIR5588, SHD, SETD6, KIF16B, MIR4512, CKS2, PRPF6, LOC101929609, ENSG00000264668, AC008753.2, TOR4A, GFI1B, NONO, TMEM139,
AK2, IMMP1L, VDAC3, H2AC6, OXCT1, AC083843.2, ZCCHC4, RELL1, EEF1AKMT2, NABP1, TTC7A, OSBPL10, TXNDC5, PODXL2, DLG2, DENND4A, VHL, SMPD1, CNST, TSPAN12, CMTR2, COPS5, LASP1, CCNDBP1, EEFSEC,
NEK8, ST6GALNAC6-1, ENSG00000279579, ENOSF1, PLEKHM3, KLHDC4, PHOSPHO1, CALM3, PTMA, WDR35-DT, MRPL44, DDX19B, HSDL1, LYAR, CENPO, KRABD5, KRT15, THRAP3, CARHSP1-DT, LANCL1, SLC43A2, AKAP1-DT, CHMP4C, CKLF, TRIM32,
PCGF3, CCDC9, SLC25A26, BFSP1, LZTR1, AL355001.2, ZNF781, OPA3, UTP4, PPP4C, LOC124905119, BOP1, AC106799.1, REDIC1, DAB2, ABCD4, ABHD3, CDKL3, N4BP1, TOE1, NDUFA13, DCXR-DT, RBBP6, B3GALT9, GPN2,
COG5, TRG-AS1, TRPV2, TRAK1, CKB, TXNDC9, EFCAB7, RBM12B, PSMD7, TUBGCP4, AIMP2, DLEU2, SOS1, DDX18, CADM2, LOC124900421, ZNF282, RNA5SP283, AC008686.1, SREK1IP1, ENSG00000223478, RRM2, POLR2G, SDC2, RNF14,
AL358613.2, NDUFS5, ARL2BP, RGS2, PCGF6, TESMIN, NDUFB6, SPO11, MTHFD2, ZNF561, POLR2J4, NUPR1, CAMK2N1, ARMC1, CDAN1, PRPF39-DT, NUDT4, ZNF75A, ATAD2, SPAG16, TASOR, DPY19L3, CGGBP1, AC211476.2, AL365436.2,
H2AC8, RNF169, ZNF177, ASXL3, ENSG00000260806, SCFD1, ITIH4, GPCPD1, TRNAU1AP, GLS, UCK2, FAM161A, AKR7A2, DDX31, RPF1, SCARNA16, CCDC159, BICRA-AS2, BAZ2A, KPNA6, SUCLG1, OR5AP1P, FAM81A, KLHL42, ENSG00000269961,
GSS, CKS1B, ENSG00000244676, MOAP1, HERPUD1, SMPD4P1, LIPT2, LTBP4, CDNF, RELB, STARD3, FAM241B, FAM50B, ENSG00000280340, SLC2A3, TIGD2, PPME1, DRC8, TBC1D12, SLC38A12, ZNF174, ARAP1, BAZ2B, HPX, SYPL1,
NUP188, CHEK2P2, ZNF706, ZNF346, MYSM1, SLC7A5, TFDP1, GDPD5, HOMER1, POLG, CARNMT1, ZNF202, GK5, PRKAA1, SMG1P3, LEAP2, RHEB, PIK3R5, STAG3L5P, GALE, TRAM1L1, ZNF746, RELT, MAGEF1, KARS1,
CDHR5, RIPK1, RAD17, ENSG00000277444, SMURF2, PDF, GNPNAT1, SMIM10L1, SKIC8, EMC9, AL590714.1, LINC03057, HNRNPUL2-BSCL2, MGMT, FAM24B, CIMAP3, H4C4, MOSPD3, ADGRG6, CBFB, TEX10, BABAM1, USP3, ENSG00000255198, ZNF155,
ZFYVE27, EXO5, MBOAT7, TMX4, ANGPTL8, TLL2, DHX30, KRAS, OGFR-AS1, HARS2, CCDC117, DENND10, AL137856.1, CEBPB-AS1, BAG5, ZNF511-PRAP1, SKI, ISY1-RAB43, COG6, ZSWIM3, MGAT2, ZNF516, ADRA1B, FOXN3, M6PR,
PHC2, GTF2A1-AS1, AC074032.1, SANBR, CYREN, SUPV3L1, LINC02259, CCNH, ACP2, SENP1, EIF3F, MTMR14, HID1, GNG4, ATAD5, NDUFA9, FAM13B, ENSG00000250600, PYURF, DHX9, INPP5E, LOC124900316, PRKD3, ENSG00000272662, ENSG00000231113,
AL118558.3, NPTN, TECPR2, TOMM22, RCHY1, MATCAP2, COPS9, TGFB1I1, F12, ZSCAN25, CELSR2, AHCYL1, CYB5B, SLC9A8, ENSG00000237980, UHMK1, AMMECR1L, PGD, PSMD12, CTDNEP1, NRAV, H2AC20, INTS13, WDR5B, NSFL1C,
DNM1, LRATD2, ZNF284, SLC35B2, ZNF773, FGD4, LRRC41, TBL2, KCNK12, RPL17, ZAR1L, PSME4, DARS2, ZNF579, UBAP1, NEMP2, CEPT1, AP4B1, SNORA57, POTEF, TRAM2, SCLY, SAMD8, NRF1, ZFP36L2,
GNE, TYW1B, SRA1, NUP155, MRPL49, HABP4, RPS6, EDRF1-DT, PRXL2C, CROCCP2, PLEKHH3, ARL6, CBLN3, TCEA2, TTLL7, GTF2H3, RAB5C, ZNF276, MRPL12, EIF4ENIF1, COPS6, VAPA, HDAC4-AS1, ADGRE3, RMC1,
ENSG00000260285, HS3ST5, HCCS-DT, LINC02851, PHF23, CSTF1, ZNF3, ENSG00000283023, TOR1A, AC008764.6, AL138831.2, ZNF852, OXLD1, PNRC1-DT, LOC127814295, STARD8, OSGIN2, GPHRB, GNAI2, IDS, RNF24, ARHGAP12, ENSG00000258017, PIGU, Z98884.1,
ZNF683, AL117332.1, ENSG00000267396, RPL7A, TMEM216, SLC35G2, NIP7, CCDC47, LINC00339, EPS15-AS1, SEC11C, HCN1, DSTYK, ZNF787, VPS37B, PSMA6, TBC1D31, USP24, PEX5L, ACTG1, TPST2, Z95114.4, ZDHHC4, SART1, AC010654.1,
ELP1, NPLOC4, ERBB2, AC134043.2, H2AC11, ENSG00000255513, PRIMPOL, EGLN3, ZNHIT6, LTO1, TET1, RAB3IP-DT, ATP2A1-AS1, MDH2, AC131212.1, CIDECP1, EDC4, AL008635.1, ENSG00000154874, PHACTR4, ATP10D, ZNF844, ZNF25, RCOR2, FAT1,
OTUD4, SNORD58B, TUBGCP2, ENSG00000236146, ZNF84, PARP2, CDK7, CDC42SE1, NKTR, ENSG00000215237, APOLD1, FRMD4B, AC010198.1, ENSG00000246982, RPL11, AGMAT, U2SURP, ENSG00000281311, TCHP, SPATA20, CA7, COX4I1, SLC25A32, TTC6, PIK3R1,
DKC1, MIR5696, STARD7, KIF14, BRCA2, MRPS24, TRCR1, ENSG00000233825, ADARB1, FCHO2, CHD2, CEACAM21, A2M, ZCCHC9, VAMP8, RPL23AP82, H1-2, THAP7, CDA, TFIP11-DT, CHEK1, FNIP1, TPM3P9, PLEKHG2, IQSEC1,
SSR3, CPAP, NCBP2AS2, NASP, GUCD1, AC004895.1, ZZZ3, ENSG00000259060, TERF1, CAPNS1, DEFB121, BAIAP2-DT, ERMP1, CZIB-DT, WSCD2, ENSG00000268849, ENSG00000267140, CETN3, ENSG00000259788, AP002761.4, ACAD11, SUGT1P4-STRA6LP, RBM27, UBOX5, HDDC3,
ENSG00000279613, CHPF, MTERF3, SDF2L1, CDKN2AIP, LOC122526780, RICTOR, RANBP10, ANXA7, LYPLA1, MICALL2, VMA12, SEC13, ZNF486, FSAF1, BRICD5, RPL22L1, SLC25A21, RPL19, CR2, RADX, KIFBP, RPL4, SNHG21, GATA3,
H2AC13, MRTO4, TXNIP, GRK6, ENSG00000279609, PIP4P1, RAP2C-AS1, ENSG00000223745, RAD9B, SLC39A4, PARPBP, MRPL55, ROR2, EXOC3, YTHDF1, PDLIM5, ENSG00000261645, AL390294.1, PSMG3, ZNF76, CLK1, GTF2H5, XPO6, DTX3L, FRG1-DT,
LOC100507053, EIF4G3, SLC33A1, PNPLA3, CETN2, HMGCL, NDUFS7, PSD4, BIRC5, SLC50A1, MIR4999, TCAF1, SERINC4, PSMD13, SAMMSON, RITA1, ENSG00000283189, DDX47, GCC1, SLC43A3, NHSL1, SHLD1, ZNF747, ETS1, PNPLA8,
TMEM68, SMS, TSEN15, FYN, ENSG00000261717, GON7, RNF103-CHMP3, PDXDC2P, TLE6, PPP5D1P, FHIP1B, ENSG00000253603, SYNM, ZNF674, SOWAHC, MRPL17, PRKCQ-AS1, ELL2, RPL30, PARP9, CISH, AP003128.1, FAM168B, NLRP12, ARHGAP40,
NDE1, LINC02506, CHMP2A, SNORD101, FBXO36, ENSG00000251131, ENSG00000279799, PUM2, DNAH14, DEPDC1, DDX51, NDUFB10, AP001062.2, AL353708.1, PTDSS1, PPP1R14B, PRPF39, MRPL21, CHD9, OSGEP, AC092068.1, GIGYF2, LOC124906712, RNA5SP528, ATP5F1D
